Organism: Homo sapiens
Source: Harmonizome dataset DisGeNET Gene-Phenotype Associations
Set type: phenotype
Association: gene-phenotype associations curated from genetic association studies
Measurement: genetic association by data aggregation from genome-wide association and other genetic association studies

Genes (29):
- ABCA5 (ATP binding cassette subfamily A member 5)
- ABI3BP (ABI family member 3 binding protein)
- ADAMTSL1 (ADAMTS like 1)
- ARL5B (ARF like GTPase 5B)
- CAPN15 (calpain 15)
- CARF (calcium responsive transcription factor)
- CCDC170 (coiled-coil domain containing 170)
- COMMD10 (COMM domain containing 10)
- FAM13A (family with sequence similarity 13 member A)
- FER1L6 (fer-1 like family member 6)
- FGD4 (FYVE, RhoGEF and PH domain containing 4)
- GPC6 (glypican 6)
- GPHN (gephyrin)
- GRTP1 (growth hormone regulated TBC protein 1)
- KAZN (kazrin, periplakin interacting protein)
- KCNMB2 (potassium calcium-activated channel subfamily M regulatory beta subunit 2)
- KLHL23 (kelch like family member 23)
- LRRTM4 (leucine rich repeat transmembrane neuronal 4)
- OTUD7A (OTU deubiquitinase 7A)
- PCDH15 (protocadherin related 15)
- PDE4B (phosphodiesterase 4B)
- PGBD4 (piggyBac transposable element derived 4)
- PROM1 (prominin 1)
- PTH2R (parathyroid hormone 2 receptor)
- RARRES2 (retinoic acid receptor responder 2)
- RBFOX2 (RNA binding fox-1 homolog 2)
- SLC4A4 (solute carrier family 4 member 4)
- TMEM132C (transmembrane protein 132C)
- WDR12 (WD repeat domain 12)

Gene set: Suicide Attempt
Link: https://www.disgenet.org/browser/0/1/0/C0038663
